microRNA set: GO0030301 cholesterol transport
Species: Mus musculus
Database: miEAA, miRWalk GO mature

microRNAs (16):
mmu-let-7b-5p, mmu-miR-122-5p, mmu-miR-124-3p, mmu-miR-136-5p, mmu-miR-17-5p, mmu-miR-19b-3p, mmu-miR-223-3p, mmu-miR-24-3p, mmu-miR-26a-5p, mmu-miR-301b-3p, mmu-miR-33-5p, mmu-miR-340-5p, mmu-miR-362-5p, mmu-miR-425-5p, mmu-miR-758-3p, mmu-miR-9-5p
